Set: Primary angle-closure glaucoma
Species: Homo sapiens
Database: Enrichr library Jensen DISEASES
Set type: genes associated with a disease
Resource: http://diseases.jensenlab.org/

Genes (10):
CGNL1 PDIA5 EPDR1 DPM2 CTSA COL11A1 PCMTD1 EEIG1 MFRP CALCRL
